# 2-hydroxyacyl-CoA lyase activity

Organism: Caenorhabditis elegans
Source: Gene Ontology annotations
Aspect: molecular function
Evidence codes: IEA electronic annotation

Catalysis of the reaction: a 2-hydroxy fatty acyl-CoA = a fatty aldehyde + formyl-CoA. The reaction acts on 2-hydroxy-3-methyl-branched fatty acyl-CoA and 2-hydroxy-long-chain fatty acyl-CoA.

Genes annotated directly (1):
- hacl-1 (2-hydroxyacyl-CoA lyase): enables, IEA

Identifier: GO:0106359
Parent terms: is a aldehyde-lyase activity
